# betaine-homocysteine S-methyltransferase activity

Organism: Mus musculus
Source: Gene Ontology annotations
Aspect: molecular function
Evidence codes: IBA biological aspect of ancestor; IDA direct assay; IEA electronic annotation; ISO sequence orthology; ISS sequence or structural similarity

Catalysis of the reaction: L-homocysteine + glycine betaine = N,N-dimethylglycine + L-methionine.

Genes annotated directly (2):
- Bhmt (betaine-homocysteine methyltransferase): enables, IDA PMID:15217352; IEA; ISS; IBA; 1 more
- Bhmt2 (betaine-homocysteine methyltransferase 2): enables, IEA

Identifier: GO:0047150
Parent terms: is a S-methyltransferase activity
